GOBP_NADPLUS_METABOLIC_PROCESS
Mus musculus, MSigDB 2026.2.Mm, GO biological process

NAD+ metabolic process

Exact source: GO:0019674

Members (50):
- Gpd1l (glycerol-3-phosphate dehydrogenase 1-like)
- Idh2 (isocitrate dehydrogenase 2 (NADP+), mitochondrial)
- Mdh2 (malate dehydrogenase 2, NAD (mitochondrial))
- Ido1 (indoleamine 2,3-dioxygenase 1)
- Nmrk1 (nicotinamide riboside kinase 1)
- Nampt (nicotinamide phosphoribosyltransferase)
- Ido2 (indoleamine 2,3-dioxygenase 2)
- Nmnat3 (nicotinamide nucleotide adenylyltransferase 3)
- Nudt17 (nudix hydrolase 17)
- Got2 (glutamatic-oxaloacetic transaminase 2, mitochondrial)
- Mdh1b (malate dehydrogenase 1B, NAD (soluble))
- G6pdx (glucose-6-phosphate dehydrogenase X-linked)
- Nnmt (nicotinamide N-methyltransferase)
- Mdh1 (malate dehydrogenase 1, NAD (soluble))
- Aspdh (aspartate dehydrogenase domain containing)
- Slc25a22 (solute carrier family 25 (mitochondrial carrier, glutamate), member 22)
- Slc25a12 (solute carrier family 25 (mitochondrial carrier, Aralar), member 12)
- Slc25a51 (solute carrier family 25, member 51)
- Slc25a11 (solute carrier family 25 (mitochondrial carrier oxoglutarate carrier), member 11)
- Nmnat2 (nicotinamide nucleotide adenylyltransferase 2)
- Pcx (pyruvate carboxylase)
- Sarm1 (sterile alpha and HEAT/Armadillo motif containing 1)
- Qprt (quinolinate phosphoribosyltransferase)
- Parp14 (poly (ADP-ribose) polymerase family, member 14)
- Aox1 (aldehyde oxidase 1)
- Macroh2a1 (macroH2A.1 histone)
- Haao (3-hydroxyanthranilate 3,4-dioxygenase)
- Slc37a2 (solute carrier family 37 (glycerol-3-phosphate transporter), member 2)
- Gpd2 (glycerol phosphate dehydrogenase 2, mitochondrial)
- Nadsyn1 (NAD synthetase 1)
- Slc25a13 (solute carrier family 25 (mitochondrial carrier, adenine nucleotide translocator), member 13)
- Vcp (valosin containing protein)
- Got1 (glutamic-oxaloacetic transaminase 1, soluble)
- Pnp (purine-nucleoside phosphorylase)
- Kynu (kynureninase)
- Art2b (ADP-ribosyltransferase 2b)
- Naprt (nicotinate phosphoribosyltransferase)
- Slc25a18 (solute carrier family 25 (mitochondrial carrier), member 18)
- Nmnat1 (nicotinamide nucleotide adenylyltransferase 1)
- Me1 (malic enzyme 1, NADP(+)-dependent, cytosolic)
- Nqo1 (NAD(P)H dehydrogenase, quinone 1)
- Gpd1 (glycerol-3-phosphate dehydrogenase 1 (soluble))
- Slc1a3 (solute carrier family 1 (glial high affinity glutamate transporter), member 3)
- Nmrk2 (nicotinamide riboside kinase 2)
- Nadk2 (NAD kinase 2, mitochondrial)
- Afmid (arylformamidase)
- Nadk (NAD kinase)
- Kmo (kynurenine 3-monooxygenase)
- Nudt12 (nudix hydrolase 12)
- Ldhb (lactate dehydrogenase B)
